Organism: Homo sapiens
Source: Harmonizome dataset DISEASES Text-mining Gene-Disease Association Evidence Scores
Set type: disease
Association: gene-disease associations from automated text-mining of biomedical literature
Measurement: association by text-mining

Genes (36):
CD4, ZBTB17, RERE, CRP, ADA, CGB7, CGB5, CGB3, CGB8, ALPG, ALPP, ALPL, POMC, ALB, RER1, HGS, AVP, CTSS, NPTX2, SAA2, OR10K2, NAAA, CD79A, WDFY2, ACE,
IL15, PPT1, TIA1, ERAS, ICAM1, TNF, BSG, CYP2B6, PIDD1, DPT, SMUG1

Gene list: miliary tuberculosis
An extrapulmonary tuberculosis that results in formation of tiny lesions in all the organs. (Human Disease Ontology, DOID_9861)
